Gene-disease associations from all sources, text mining included, DisGeNET
Organism: Homo sapiens
Each line gives the genes, then the name.

ABCC6, COL5A1, ALG1 -> Abnormally lax or hyperextensible skin
IL2RG -> Abnormally low T cell receptor excision circle level
PITX2 -> Abnormally prominent line of Schwalbe
GDF5 -> Abnormally shaped carpal bones
HSPG2 -> Abnormally straight spine
DDHD1 -> Abolished vibration sense
PKP2 -> Aborted sudden cardiac death
TBX22, CHD7 -> Abruzzo Erickson syndrome
APC -> Abscess cavity
SMAD4 -> Abscess of breast
PGM3, IL17RA -> Abscess of skin AND/OR subcutaneous tissue
FANCB, HLA-DQA1 -> Absence attacks
CD8A, ZAP70 -> Absence of CD8-positive T cells
KLF1 -> Absence of Lutheran antigen on erythrocytes
FGF10, FGFR3, FGFR2, TP63 -> Absence of Stensen duct
OTOF, DIAPH3 -> Absence of acoustic reflex
GFI1B -> Absence of alpha granules
CYBA, CYBB, NCF2, NCF1 -> Absence of bactericidal oxidative respiratory burst in phagocytes
CBLIF -> Absence of intrinsic factor
CHRNG, MYH3 -> Absence of labia majora
ADA, CD40, CD40LG, SP110 -> Absence of lymph node germinal center
LMX1B -> Absence of pectoralis minor muscle
PKHD1, INVS, OSTM1 -> Absence of renal corticomedullary differentiation
CNTNAP1 -> Absence of stomach bubble on fetal sonography
LMBR1 -> Absence of tibia with polydactyly
LRP5, BEST1 -> Absent anterior chamber of eye
CTNNB1 -> Absent antitragus
TIMM8A, PEX1, SOX10, OTOF -> Absent brainstem auditory responses
EPG5, RAB7A, RAB7B, EPGN -> Absent corpus callosum cataract immunodeficiency
TCTN3 -> Absent crus of helix
DDX59 -> Absent cupid's bow
NOG, SLC25A24 -> Absent distal phalanges
LONP1, INPP5E -> Absent epiphyses
CDH11, CHUK, WNT3 -> Absent external genitalia
AR, ZBTB20, NECTIN4 -> Absent facial hair
ATP6V1B2, ARID1A -> Absent fifth fingernail
GJB2, SOX11, ARID1A -> Absent fifth toenail
FGFR2, TWIST1 -> Absent first metatarsal
LMBR1 -> Absent forearm
RBBP8 -> Absent fourth finger distal interphalangeal crease
